PMC6219741-JEM 20180439 TableS2.xlsx-Table S2-Table S2 The Most Changed ATF4 Targets Under Methylstat Treatment In HCC70 And MDA-MB468 ATF4
Homo sapiens, Enrichr library Rummagene transcription factors

Study: PMC6219741
Set type: gene sets mined from supplementary tables of open-access papers
Resource: https://rummagene.com/

Genes (20):
- ASNS (asparagine synthetase (glutamine-hydrolyzing))
- ATF3 (activating transcription factor 3)
- CCL2 (C-C motif chemokine ligand 2)
- CHAC1 (ChaC glutathione specific gamma-glutamylcyclotransferase 1)
- DDIT3 (DNA damage inducible transcript 3)
- GDF15 (growth differentiation factor 15)
- HERPUD1 (homocysteine inducible ER protein with ubiquitin like domain 1)
- MT1X (metallothionein 1X)
- MT2A (metallothionein 2A)
- NDRG1 (N-myc downstream regulated 1)
- NUPR1 (nuclear protein 1, transcriptional regulator)
- PCK2 (phosphoenolpyruvate carboxykinase 2, mitochondrial)
- PHGDH (phosphoglycerate dehydrogenase)
- PMAIP1 (phorbol-12-myristate-13-acetate-induced protein 1)
- PSAT1 (phosphoserine aminotransferase 1)
- SLC3A2 (solute carrier family 3 member 2)
- SLC7A5 (solute carrier family 7 member 5)
- STC2 (stanniocalcin 2)
- TRIB3 (tribbles pseudokinase 3)
- WFS1 (wolframin ER transmembrane glycoprotein)
